Gene list: tissue remodeling
Species: Homo sapiens
Database: Harmonizome dataset GO Biological Process Annotations 2015
Description: The reorganization or renovation of existing tissues. This process can either change the characteristics of a tissue such as in blood vessel remodeling, or result in the dynamic equilibrium of a tissue such as in bone remodeling. (Gene Ontology, GO_0048771)
Link: http://amigo.geneontology.org/amigo/term/GO:0048771
Set type: biological process

Genes (68):
BAX, FGF8, WNT16, IGFBP5, ITGA4, NOTCH2, DBH, F2R, AGT, RASSF2, HIF1A, ACE, EFNA4, MMP14, LRP6, EPHA2, MEF2C, ANXA1, LIPA, AXL, IGF1, BSX, HTR1B, BMPR2, FOXC1,
MITF, RBPJ, ADRA1B, SEMA3C, EPAS1, FOXC2, ACVRL1, TBX1, TGFB2, TGFB1, SLC34A1, ATP7A, IL1A, SPP2, DLL4, LIF, CAV1, NOS3, TPH1, ARG1, ENPP1, EFNA2, BGN, ELF3, LGR4,
IL23A, IL6, BAK1, AGTR2, HOXA3, CCR2, LRP5, GJA1, ACVR2B, LTBP3, THBS4, GJA5, PLG, ATG5, FGF10, CSPG4, JAG1, TGM2
